taq1a
Homo sapiens, Harmonizome dataset GeneRIF Biological Term Annotations

Set type: biological term
Association: gene-biological term associations from literature-supported statements describing functions of genes
Measurement: association by literature curation

Genes (7):
SLC6A4, DRD2, SLC6A3, DRD3, COMT, ANKK1, BDNF
